Hodgkin's lymphoma
Homo sapiens, Enrichr library Jensen DISEASES

Set type: genes associated with a disease
Resource: http://diseases.jensenlab.org/

Genes (9):
HLA-DRA, MICB, CAST, PRRT1, ERAP1, PAPOLG, BTNL2, IL13, HLA-DRB1
